Organism: Mus musculus
Source: miEAA, NPInter mature

microRNAs (1):
mmu-miR-665-3p

microRNA set: NONMMUG027739
